# TRMT2B-AS1

Organism: Homo sapiens
Source: Enrichr library lncHUB lncRNA Co-Expression
Set type: genes whose expression correlates most with the named gene across public RNA-seq samples
Resource: https://amp.pharm.mssm.edu/lnchub/

Genes (100):
- LRRC37A (leucine rich repeat containing 37A)
- GAB3 (GRB2 associated binding protein 3)
- MSH5 (mutS homolog 5)
- MPHOSPH9 (M-phase phosphoprotein 9)
- TSSK4 (testis specific serine kinase 4)
- MACROH2A1 (macroH2A.1 histone)
- INPP5D (inositol polyphosphate-5-phosphatase D)
- RAB44 (RAB44, member RAS oncogene family)
- SPDYE9 (speedy/RINGO cell cycle regulator family member E9)
- HSH2D (hematopoietic SH2 domain containing)
- NPIPB9 (nuclear pore complex interacting protein family member B9)
- SPDYE2 (speedy/RINGO cell cycle regulator family member E2)
- RNF24 (ring finger protein 24)
- GOLGA8K (golgin A8 family member K)
- AGO4 (argonaute RISC component 4)
- ITGA4 (integrin subunit alpha 4)
- CCDC200 (coiled-coil domain containing 200)
- ATG16L2 (autophagy related 16 like 2)
- SRRM2 (serine/arginine repetitive matrix 2)
- RSKR (ribosomal protein S6 kinase related)
- OGT (O-linked N-acetylglucosamine (GlcNAc) transferase)
- CASP2 (caspase 2)
- ARRDC5 (arrestin domain containing 5)
- CARD8 (caspase recruitment domain family member 8)
- SPDYE5 (speedy/RINGO cell cycle regulator family member E5)
- PRSS57 (serine protease 57)
- TEX52 (testis expressed 52)
- NUTM2G (NUT family member 2G)
- DENND3 (DENN domain containing 3)
- SIRPB2 (signal regulatory protein beta 2)
- SPN (sialophorin)
- GOLGA8T (golgin A8 family member T)
- GOLGA8R (golgin A8 family member R)
- RASGRP4 (RAS guanyl releasing protein 4)
- MYO15B (myosin XVB)
- DOCK2 (dedicator of cytokinesis 2)
- C11orf21 (chromosome 11 open reading frame 21)
- DENND4B (DENN domain containing 4B)
- NBEAL2 (neurobeachin like 2)
- GRK2 (G protein-coupled receptor kinase 2)
- S100Z (S100 calcium binding protein Z)
- TSPAN32 (tetraspanin 32)
- ZNF70 (zinc finger protein 70)
- FLT3 (fms related receptor tyrosine kinase 3)
- BTBD18 (BTB domain containing 18)
- KMT2D (lysine methyltransferase 2D)
- ZNF169 (zinc finger protein 169)
- RGL4 (ral guanine nucleotide dissociation stimulator like 4)
- CD33 (CD33 molecule)
- NFE2 (nuclear factor, erythroid 2)
- ADGRE2 (adhesion G protein-coupled receptor E2)
- ATP8B4 (ATPase phospholipid transporting 8B4 (putative))
- CNTRL (centriolin)
- PRAM1 (PML-RARA regulated adaptor molecule 1)
- NPIPB2 (nuclear pore complex interacting protein family member B2)
- FAM186B (family with sequence similarity 186 member B)
- GAPT (GRB2 binding adaptor protein, transmembrane)
- MYO1F (myosin IF)
- NCKAP1L (NCK associated protein 1 like)
- ARL17B (ARF like GTPase 17B)
- SPDYE1 (speedy/RINGO cell cycle regulator family member E1)
- P2RX1 (purinergic receptor P2X 1)
- EBLN2 (endogenous Bornavirus like nucleoprotein 2)
- MYB (MYB proto-oncogene, transcription factor)
- SPDYE16 (speedy/RINGO cell cycle regulator family member E16)
- NPIPB6 (nuclear pore complex interacting protein family member B6)
- BIN2 (bridging integrator 2)
- DOCK8 (dedicator of cytokinesis 8)
- C16orf54 (chromosome 16 open reading frame 54)
- NPIPB8 (nuclear pore complex interacting protein family member B8)
- RASGRP2 (RAS guanyl releasing protein 2)
- CSF3R (colony stimulating factor 3 receptor)
- CLEC12A (C-type lectin domain family 12 member A)
- TEC (tec protein tyrosine kinase)
- IRAK3 (interleukin 1 receptor associated kinase 3)
- ARL17A (ARF like GTPase 17A)
- SPDYE21 (speedy/RINGO cell cycle regulator family member E21)
- PARVG (parvin gamma)
- NKTR (natural killer cell triggering receptor)
- PLCB2 (phospholipase C beta 2)
- SPDYE2B (speedy/RINGO cell cycle regulator family member E2B)
- LINGO3 (leucine rich repeat and Ig domain containing 3)
- NPIPB3 (nuclear pore complex interacting protein family member B3)
- TSSK3 (testis specific serine kinase 3)
- P2RY8 (P2Y receptor family member 8)
- LRRC37A2 (leucine rich repeat containing 37 member A2)
- DNAH1 (dynein axonemal heavy chain 1)
- SPDYE6 (speedy/RINGO cell cycle regulator family member E6)
- RGS18 (regulator of G protein signaling 18)
- DOK3 (docking protein 3)
- NPIPB4 (nuclear pore complex interacting protein family member B4)
- GOLGA8O (golgin A8 family member O)
- NPIPB13 (nuclear pore complex interacting protein family, member B13)
- GOLGA8Q (golgin A8 family member Q)
- SEC31B (SEC31 homolog B, COPII component)
- ZNF852 (zinc finger protein 852)
- NPIPB5 (nuclear pore complex interacting protein family member B5)
- SPDYE8 (speedy/RINGO cell cycle regulator family member E8)
- GOLGA8H (golgin A8 family member H)
- TXK (TXK tyrosine kinase)
